dexfenfluramine
Homo sapiens, DrugCentral

Targets (20):
- HTR2B (5-hydroxytryptamine receptor 2B): pKi 5.384; gpcr
- CHRM4 (cholinergic receptor muscarinic 4): pKi 5.156; gpcr
- HTR6 (5-hydroxytryptamine receptor 6): pKi 5.042; gpcr
- ADRA2A (adrenoceptor alpha 2A): pKi 6.275; gpcr
- CHRM3 (cholinergic receptor muscarinic 3): pKi 5.326; gpcr
- HTR1B (5-hydroxytryptamine receptor 1B): pKi 5.72; gpcr
- ADRA2B (adrenoceptor alpha 2B): pKi 6.62; gpcr
- ADRA2C (adrenoceptor alpha 2C): pKi 6.706; gpcr
- SLC6A4 (solute carrier family 6 member 4): pKi 6.176; transporter
- HTR2A (5-hydroxytryptamine receptor 2A): pKi 5.607; gpcr
- HTR1D (5-hydroxytryptamine receptor 1D): pKi 5.898; gpcr
- SIGMAR1 (sigma receptor chaperone 1): pKi 6.664; membrane receptor
- ADRA1B (adrenoceptor alpha 1B): pKi 6.848; gpcr
- CHRM2 (cholinergic receptor muscarinic 2): pKi 5.577; gpcr
- ADRA1A (adrenoceptor alpha 1A): pKi 6.57; gpcr
- HTR2C (5-hydroxytryptamine receptor 2C): pKi 5.79; gpcr
- ADRB1 (adrenoceptor beta 1): pKi 6.002; gpcr
- HTR7 (5-hydroxytryptamine receptor 7): pKi 5.257; gpcr
- CHRM1 (cholinergic receptor muscarinic 1): pKi 5.733; gpcr
- HTR1A (5-hydroxytryptamine receptor 1A): pKi 6.08; gpcr
